Organism: Nakaseomyces glabratus CBS 138
Source: Gene Ontology annotations
Aspect: cellular component
Evidence codes: IEA electronic annotation

Genes annotated directly (1):
- FTH1 (Fth1p): part of, IEA

GO term: high-affinity iron permease complex
A protein complex composed of a multicopper ferroxidase that oxidizes Fe(II) to Fe(III), and a ferric iron permease that transports the produced Fe(III) into the cell. In high-affinity transport the transporter is able to bind the solute even if it is only present at very low concentrations.
Identifier: GO:0033573
Synonyms: high affinity iron permease complex
Parent terms: is a plasma membrane protein complex; is a transmembrane transporter complex; is a ferroxidase complex
